Organism: Homo sapiens
Source: HGNC gene groups

Members (3):
- MPC1
- MPC1L
- MPC2

Gene group: Solute carrier family 54, mitochondrial pyruvate carriers (SLC54, MPC)
References: PMID:33260588.
Identifier: HGNC group 2204
Parent terms: subgroup of Solute carrier families (SLC)
